Organism: Drosophila melanogaster
Source: Alliance of Genome Resources disease annotations
Further genes annotated only to more specific terms: 411
Evidence codes: IEA electronic annotation

Associated genes (1):
- LamC (Lamin C): implicated via orthology, IEA based on lmna (Dre)

Disease: muscle tissue disease
A muscular disease located in the muscle tissue.
Identifier: DOID:66
Synonyms: muscle tissue disorder
Parent terms: is a muscular disease
Child terms with annotated genes: distal arthrogryposis (20); 3-methylcrotonyl-CoA carboxylase deficiency (2); sinoatrial node disease (23); myostatin-related muscle hypertrophy (1); myopathy (305); malignant hyperthermia (7); Muscle Tissue Neoplasms (79); atrophic muscular disease (4); gas gangrene (2)
